microRNA set: EBF1
Species: Homo sapiens
Database: miEAA, miRTarBase mature

microRNAs (8):
- hsa-miR-129-5p
- hsa-miR-2681-5p
- hsa-miR-335-5p
- hsa-miR-4659a-5p
- hsa-miR-4659b-5p
- hsa-miR-4776-3p
- hsa-miR-5003-3p
- hsa-miR-5590-5p
